Gene list: fundus
Species: Homo sapiens
Database: Harmonizome dataset GeneRIF Biological Term Annotations
Set type: biological term
Association: gene-biological term associations from literature-supported statements describing functions of genes
Measurement: association by literature curation

Genes (17):
ABCA4, ABHD5, ATXN7, CDH1, CHM, MYP11, NR2E3, OAT, PGR, PRPH2, RDH5, RHO, RLBP1, RPE65, RS1, TIMP3, VEGFA
